cyclin E2-CDK2 complex
Rattus norvegicus, Gene Ontology annotations

A protein complex consisting of cyclin E2 and cyclin-dependent kinase 2 (CDK2). Cyclins are characterized by periodicity in protein abundance throughout the cell cycle. Cyclin-dependent kinases represent a family of serine/threonine protein kinases that become active upon binding to a cyclin regulatory partner.

Identifier: GO:0097135
Parent terms: is a cyclin-dependent protein kinase holoenzyme complex
Aspect: cellular component
Evidence codes: IBA biological aspect of ancestor; IEA electronic annotation; ISO sequence orthology

Genes annotated directly (2):
- Ccne2 (cyclin E2): part of, IBA; IEA; ISO
- Cdk2 (cyclin dependent kinase 2): part of, ISO
